# Leukemia_Li10_41genes

Organism: Homo sapiens
Source: GeneSigDB
Tissue: Leukemia
Study organism: Human
Platform: miRNA Array
Source paper: PMID 19807731, Figure11

Fig1. TSA treatment alters miRNA expression profile in NALM-6 cells. Data are presented as the log2 (Hy5/Hy3) ratios  which passed the filtering criteria variation across samples from non-stimulated (n=3) and TSA-stimulated (n=3) samples.

Genes (30):
- MIR106B (microRNA 106b)
- MIR141 (microRNA 141)
- MIR151A (microRNA 151a)
- MIR15A (microRNA 15a)
- MIR181C (microRNA 181c)
- MIR181D (microRNA 181d)
- MIR185 (microRNA 185)
- MIR18A (microRNA 18a)
- MIR191 (microRNA 191)
- MIR192 (microRNA 192)
- MIR215 (microRNA 215)
- MIR22 (microRNA 22)
- MIR24-2 (microRNA 24-2)
- MIR26A2 (microRNA 26a-2)
- MIR27A (microRNA 27a)
- MIR28 (microRNA 28)
- MIR29A (microRNA 29a)
- MIR29C (microRNA 29c)
- MIR339 (microRNA 339)
- MIR377 (microRNA 377)
- MIR491 (microRNA 491)
- MIR500A (microRNA 500a)
- MIR502 (microRNA 502)
- MIR509-3 (microRNA 509-3)
- MIR552 (microRNA 552)
- MIR574 (microRNA 574)
- MIR589 (microRNA 589)
- MIR769 (microRNA 769)
- MIR887 (microRNA 887)
- MIR937 (microRNA 937)
